Organism: Homo sapiens
Source: Rat Genome Database disease ontology annotations
Evidence codes: IAGP association of genotype and phenotype; ISS sequence or structural similarity

Genes annotated directly (1):
- HHAT (hedgehog acyltransferase): IAGP from ClinVar; IAGP from OMIM; IAGP from ClinVar PMID:25741868; 2 more

Disease: chondrodysplasia-pseudohermaphroditism syndrome
A syndrome characterized by the clinical features of 46,XY complete gonadal dysgenesis in association with severe dwarfism with generalized chondrodysplasia.
Identifier: DOID:0060644
Synonyms: chondrodysplasia-disorder of sex development syndrome; chondrodysplasia pseudohermaphrodism syndrome; HHAT-RELATED CONDITION; Nivelon-Nivelon-Mabille syndrome; NNMS; pseudohermaphrodism and chondrodysplasia
Parent terms: is a syndrome; is a osteochondrodysplasia; is a 46, XY Disorders of Sex Development
